Diaphyseal medullary stenosis-bone malignancy syndrome ORPHA:85182
Homo sapiens, Enrichr library Orphanet Augmented 2021

Set type: genes associated with a disease
Resource: http://www.orphadata.org/

Genes (101):
AEBP2, AFG2A, AGO3, AGPS, ALG10B, ALG11, ARHGAP28, ASB3, ASCC3, BLOC1S6, CCDC122, CCDC169, CCDC171, CDKN2A, CDKN2B, CFAP97, CLN5, CNTLN, CPLANE1, CPSF2, DBT, DDX52, DIS3, DNAJC10, DOCK7,
DR1, EIF2AK4, FAM135A, FBXO22, FER, FNTA, FOCAD, FTO, G3BP1, GJC1, HAUS6, HOOK3, ICE2, INTS6, INTU, IRAK1BP1, KLHL9, LAMA1, LCLAT1, MDN1, METTL15, METTL8, MINDY2, MIPOL1, MMS22L,
MRPL42, MTAP, NHLRC2, NOPCHAP1, NUBPL, ODF2L, PALS2, PDE12, PIK3C2A, POFUT3, PTAR1, PUS7L, RAB3B, RAD54L2, RBM26, RBM28, RPAP2, RPGRIP1L, SFT2D2, SHPRH, SMAD2, SMC5, SNAPC3, STXBP4, SUGT1,
TAOK1, TBC1D32, TEX10, TMEM106B, TMEM33, TNPO1, TOR1AIP2, TUBB8P1, TUT4, UGGT2, USP33, USP45, USP46, WDR12, ZBTB8A, ZNF121, ZNF268, ZNF37A, ZNF426, ZNF451, ZNF519, ZNF562, ZNF621, ZNF638, ZNF644,
ZZZ3
